Organism: Rattus norvegicus
Source: Gene Ontology annotations
Aspect: biological process
Evidence codes: ISO sequence orthology; ISS sequence or structural similarity

Genes annotated directly (2):
- Sp100 (SP100 nuclear body protein): involved in, ISO
- Zdhhc7 (zDHHC palmitoyltransferase 7): involved in, ISS; ISO

Further genes annotated to more specific terms (4):
- Mir23a (microRNA 23a)
- Mir27a (microRNA 27a)
- Smad5 (SMAD family member 5)
- Tmbim1 (transmembrane BAX inhibitor motif containing 1)

GO term: regulation of Fas signaling pathway
Any process that modulates the frequency, rate or extent of Fas signaling pathway.
Identifier: GO:1902044
Synonyms: regulation of Apo-1 signaling pathway; regulation of CD95 signaling pathway; regulation of Fas receptor signaling pathway; regulation of FasR signaling pathway
Parent terms: is a regulation of signal transduction
Regulates: regulates Fas signaling pathway
Child terms with annotated genes: negative regulation of Fas signaling pathway (2); positive regulation of Fas signaling pathway (2)
